Relations of Homo sapiens ARID1B in curated interaction databases, through Pathway Commons

ARID1B interacts with ACTB (BioGRID) [PMID 35271311, 35831314]; ACTC1 (BioGRID) [PMID 24981860]; ACTG1 (BioGRID) [PMID 35271311, 35831314]; ACTL6A (BioGRID) [PMID 22939629, 24981860, 35831314]; AGR2 (BioGRID) [PMID 30575818]; ALG13 (BioGRID) [PMID 29395067]; AR (IntAct/BioGRID) [PMID 28611094, 33640491, 34585037, 35785414]; ARID1A (BioGRID) [PMID 15170388, 22939629, 24981860, 26344197, 29374058, 35831314]; ARID2 (BioGRID) [PMID 24981860]; ASF1A (BioGRID) [PMID 34079125]; B9D2 (IntAct/BioGRID) [PMID 26638075]; BATF3 (BioGRID) [PMID 33961781]; BCL7A (IntAct/BioGRID) [PMID 24981860, 26344197, 28514442, 33961781]; BCL7B (BioGRID) [PMID 24981860, 26344197]; BCL7C (IntAct/BioGRID) [PMID 24981860, 26344197, 28514442, 33961781]; BICRA (BioGRID) [PMID 24981860]; BRD7 (BioGRID) [PMID 24981860]; BRD9 (BioGRID) [PMID 24981860]; CAND1 (IntAct/BioGRID) [PMID 21145461]; CDC45 (BioGRID) [PMID 33961781]; CPSF1 (BioGRID) [PMID 29395067]; CREBBP (BioGRID) [PMID 35831314]; CSAG1 (IntAct) [PMID 32761762]; CUL2 (BioGRID) [PMID 20086098]; DDIT3 (BioGRID) [PMID 30962207].
ARID1B interacts with DPF1 (BioGRID) [PMID 24981860, 33961781]; DPF2 (IntAct/BioGRID) [PMID 24981860, 26186194, 26344197, 28514442, 28533407, 33961781 and 1 more]; DPF3 (IntAct/BioGRID) [PMID 18765789, 24981860, 26186194, 26344197, 28514442, 33961781]; ECH1 (IntAct) [PMID 29426014]; ECI2 (IntAct) [PMID 29426014]; ELF5 (IntAct/BioGRID) [PMID 35140242]; ELOC (BioGRID) [PMID 20086098]; ENO1 (IntAct/BioGRID) [PMID 23414517]; EPAS1 (BioGRID) [PMID 23275444]; EPB41L2 (BioGRID) [PMID 35831314]; ERG (IntAct/BioGRID) [PMID 35140242]; ETS1 (IntAct/BioGRID) [PMID 35140242]; ETV4 (IntAct/BioGRID) [PMID 35140242]; EYA2 (IntAct/BioGRID) [PMID 27880917]; FAM168A (BioGRID) [PMID 33961781]; FBLN5 (BioGRID) [PMID 33961781]; FEV (IntAct/BioGRID) [PMID 35140242]; FHIP1B (IntAct) [PMID 34882091]; FLI1 (BioGRID) [PMID 30962207]; FOS (IntAct/BioGRID) [PMID 35140242]; FOXI1 (IntAct/BioGRID) [PMID 35140242]; GABARAPL1 (IntAct) [PMID 20562859]; GATA1 (IntAct/BioGRID) [PMID 35140242]; GATA2 (IntAct/BioGRID) [PMID 35140242]; GATA3 (IntAct/BioGRID) [PMID 35140242].
ARID1B interacts with GCM1 (IntAct/BioGRID) [PMID 35140242]; H2AX (BioGRID) [PMID 28242625]; H2BC21 (BioGRID) [PMID 20086098]; HDGFL2 (BioGRID) [PMID 33961781]; HEXIM1 (BioGRID) [PMID 29845934]; HIF1AN (IntAct) [PMID 29426014]; HNF1B (IntAct/BioGRID) [PMID 35140242]; HNF4A (IntAct/BioGRID) [PMID 35140242]; HOXB2 (IntAct) [PMID 35016035]; IRF1 (IntAct/BioGRID) [PMID 35140242]; IRF4 (IntAct/BioGRID) [PMID 35140242]; KDM5B (BioGRID) [PMID 19336002]; KLF3 (IntAct/BioGRID) [PMID 35140242]; KLF4 (IntAct/BioGRID) [PMID 35140242]; KLF5 (IntAct/BioGRID) [PMID 35140242]; LHX1 (IntAct/BioGRID) [PMID 35140242]; LHX2 (IntAct/BioGRID) [PMID 35140242]; LHX3 (IntAct/BioGRID) [PMID 35140242]; LHX4 (IntAct/BioGRID) [PMID 35140242]; LIN28A (IntAct) [PMID 34816099]; MDC1 (IntAct/BioGRID) [PMID 29656893]; MECOM (BioGRID) [PMID 23858473]; MLLT1 (BioGRID) [PMID 35831314]; MYC (BioGRID) [PMID 30415952, 35013218]; MYCN (BioGRID) [PMID 35013218].
ARID1B interacts with MYOD1 (IntAct/BioGRID) [PMID 35140242]; NAGK (IntAct/BioGRID) [PMID 28514442, 33961781]; NANOG (BioGRID) [PMID 26687479]; NCOA3 (BioGRID) [PMID 35831314]; NEURL4 (IntAct) [PMID 29426014]; NFIA (IntAct/BioGRID) [PMID 35140242]; NFIB (IntAct/BioGRID) [PMID 35140242]; NFIC (IntAct/BioGRID) [PMID 35140242]; NFIX (IntAct/BioGRID) [PMID 35140242]; NR3C1 (BioGRID) [PMID 28611094, 31182584]; NUP35 (BioGRID) [PMID 32344865]; NUP43 (BioGRID) [PMID 26912792, 37689310]; PAX2 (IntAct/BioGRID) [PMID 35140242]; PAX6 (IntAct/BioGRID) [PMID 35140242]; PAX7 (IntAct/BioGRID) [PMID 35140242]; PAX8 (IntAct/BioGRID) [PMID 35140242]; PAX9 (IntAct/BioGRID) [PMID 35140242]; PBRM1 (BioGRID) [PMID 24981860]; PCGF1 (BioGRID) [PMID 26687479]; PDCD6 (BioGRID) [PMID 27716508]; PHF10 (BioGRID) [PMID 24981860]; POU5F1 (BioGRID) [PMID 26687479]; PPARG (IntAct/BioGRID) [PMID 35140242]; PRMT5 (BioGRID) [PMID 21118156]; PYGM (IntAct/BioGRID) [PMID 23414517].
ARID1B interacts with QPRT (IntAct/BioGRID) [PMID 26186194, 28514442, 33961781]; RASSF8 (BioGRID) [PMID 33961781]; RBX1 (BioGRID) [PMID 20086098]; RELB (IntAct) [PMID 14743216]; RIGI (BioGRID) [PMID 32513696]; RNF10 (BioGRID) [PMID 33961781]; RNF4 (BioGRID) [PMID 29180619]; RPRD1B (IntAct/BioGRID) [PMID 24981860]; SIRT6 (BioGRID) [PMID 34244565]; SLC16A11 (IntAct) [PMID 28666119]; SMAD2 (BioGRID) [PMID 16751102, 35831314]; SMAD3 (BioGRID) [PMID 35831314]; SMAD4 (BioGRID) [PMID 35831314]; SMAD9 (BIND/IntAct/BioGRID) [PMID 15231748]; SMARCA1 (BioGRID) [PMID 21118156]; SMARCA2 (IntAct/BioGRID) [PMID 12200431, 22939629, 24981860, 26344197, 31753913, 35831314]; SMARCA4 (BIND/IntAct/BioGRID) [PMID 11988099, 12200431, 15170388, 20086098, 21118156, 22939629 and 7 more]; SMARCB1 (IntAct/BioGRID) [PMID 11734557, 22939629, 24981860, 26344197, 30108113, 31759698 and 4 more]; SMARCC1 (IntAct/BioGRID) [PMID 15170388, 16230384, 20086098, 21118156, 22939629, 24421395 and 4 more]; SMARCC2 (IntAct/BioGRID) [PMID 20086098, 20305087, 21118156, 22939629, 24981860, 26344197 and 4 more]; SMARCD1 (IntAct/BioGRID) [PMID 20305087, 21118156, 22939629, 24981860, 26186194, 26344197 and 5 more]; SMARCD2 (BioGRID) [PMID 24981860, 26344197, 35271311, 35831314]; SMARCD3 (IntAct/BioGRID) [PMID 18765789, 24981860, 26344197]; SMARCE1 (IntAct/BioGRID) [PMID 20305087, 22939629, 24981860, 26186194, 26344197, 28514442 and 3 more]; SMG7 (BioGRID) [PMID 29395067].
ARID1B interacts with SNIP1 (BioGRID) [PMID 35945219]; SNRNP40 (BioGRID) [PMID 37689310]; SOX10 (IntAct/BioGRID) [PMID 35140242]; SOX15 (IntAct/BioGRID) [PMID 35140242]; SOX17 (IntAct/BioGRID) [PMID 35140242]; SOX2 (IntAct/BioGRID) [PMID 28794006, 35140242]; SOX7 (IntAct) [PMID 35016035]; SOX9 (IntAct/BioGRID) [PMID 35140242]; SP7 (IntAct/BioGRID) [PMID 35140242]; SPICE1 (IntAct/BioGRID) [PMID 26638075]; SS18 (IntAct/BioGRID) [PMID 24981860, 26186194, 26344197, 28514442, 33961781]; SS18L1 (BioGRID) [PMID 24981860]; SS18L2 (IntAct/BioGRID) [PMID 33961781, 35016035]; SSX2 (BioGRID) [PMID 24981860, 26186194, 26344197, 28514442, 33961781]; SSX2B (BioGRID) [PMID 24981860, 26186194, 26344197, 28514442, 33961781]; STIL (IntAct/BioGRID) [PMID 26638075]; STK11IP (BioGRID) [PMID 24981860]; SUMO3 (IntAct) [PMID 17000644]; SUPT5H (BioGRID) [PMID 29395067]; TBR1 (IntAct/BioGRID) [PMID 35140242]; TBXT (IntAct/BioGRID) [PMID 35140242]; TEAD1 (IntAct/BioGRID) [PMID 35140242]; TEX13B (BioGRID) [PMID 33961781]; TIPARP (BioGRID) [PMID 35439318]; TLE3 (BioGRID) [PMID 37689310].
ARID1B interacts with TLX1 (IntAct/BioGRID) [PMID 35140242]; TLX2 (IntAct/BioGRID) [PMID 35140242]; TLX3 (IntAct/BioGRID) [PMID 35140242]; TNIP2 (BioGRID) [PMID 27609421]; TP53BP1 (IntAct/BioGRID) [PMID 29656893]; TRIM25 (BioGRID) [PMID 29117863]; TRIM33 (BioGRID) [PMID 35831314]; VIRMA (BioGRID) [PMID 29507755]; WWP2 (BioGRID) [PMID 31048545, 33961781]; YAP1 (IntAct/BioGRID) [PMID 24255178]; ZNF485 (BioGRID) [PMID 33961781]; ZNF503 (IntAct/BioGRID) [PMID 30021884].
ARID1B is in a complex with ACTB (IntAct/CORUM) [PMID 9843504, 9845365, 10884406, 11073988, 11078522, 11790558 and 6 more]; ACTG1 (CORUM) [PMID 11078522]; ACTL6A (IntAct/CORUM) [PMID 9843504, 9845365, 10884406, 11073988, 11078522, 11790558 and 7 more]; ACTL6B (IntAct/CORUM) [PMID 9843504, 9845365, 10884406, 11073988, 11078522, 11790558 and 6 more]; ARID1A (CORUM) [PMID 11078522]; CREBBP (CORUM) [PMID 16751102]; DPF1 (IntAct) [PMID 9843504, 9845365, 10884406, 11073988, 11790558, 12620226 and 5 more]; DPF3 (IntAct) [PMID 9843504, 9845365, 10884406, 11073988, 11790558, 12620226 and 5 more]; MLLT1 (CORUM) [PMID 12665591]; NCOA3 (CORUM) [PMID 16751102]; PHF10 (IntAct) [PMID 9843504, 9845365, 10884406, 11073988, 11790558, 12620226 and 5 more]; SMAD2 (CORUM) [PMID 16751102]; SMAD3 (CORUM) [PMID 16751102]; SMAD4 (CORUM) [PMID 16751102]; SMARCA2 (IntAct/CORUM) [PMID 9843504, 9845365, 10884406, 11073988, 11078522, 11790558 and 6 more]; SMARCA4 (IntAct/CORUM) [PMID 9843504, 9845365, 10884406, 11073988, 11078522, 11790558 and 8 more]; SMARCB1 (IntAct/CORUM) [PMID 9843504, 9845365, 10884406, 11073988, 11078522, 11790558 and 7 more]; SMARCC1 (IntAct/CORUM) [PMID 9843504, 9845365, 10884406, 11073988, 11078522, 11790558 and 8 more]; SMARCC2 (IntAct/CORUM) [PMID 9843504, 9845365, 10884406, 11073988, 11078522, 11790558 and 8 more]; SMARCD1 (IntAct/CORUM) [PMID 9843504, 9845365, 10884406, 11073988, 11078522, 11790558 and 7 more]; SMARCD2 (IntAct/CORUM) [PMID 9843504, 9845365, 10884406, 11073988, 11790558, 12620226 and 6 more]; SMARCD3 (IntAct) [PMID 9843504, 9845365, 10884406, 11073988, 11790558, 12620226 and 5 more]; SMARCE1 (IntAct/CORUM) [PMID 9843504, 9845365, 10884406, 11073988, 11078522, 11790558 and 7 more]; TRIM33 (CORUM) [PMID 16751102].